Organism: Mus musculus
Source: Gene Ontology annotations
Aspect: biological process
Evidence codes: IBA biological aspect of ancestor; IEA electronic annotation; IGI genetic interaction; ISO sequence orthology; ISS sequence or structural similarity

Genes annotated directly (2):
- Gtpbp3 (GTP binding protein 3): involved in, ISS; IEA; ISO
- Mto1 (mitochondrial tRNA translation optimization 1): acts upstream of or within, IGI with SGD:S000003205 PMID:14522080 | involved in, ISS; IBA; IEA; ISO

Further genes annotated to more specific terms (1):
- Trmu (tRNA 5-methylaminomethyl-2-thiouridylate methyltransferase)

GO term: mitochondrial tRNA wobble uridine modification
The process in which a uridine in position 34 of a mitochondrial tRNA is post-transcriptionally modified.
Identifier: GO:0070899
Parent terms: is a tRNA wobble uridine modification; is a mitochondrial tRNA modification
Child terms with annotated genes: mitochondrial tRNA wobble position uridine thiolation (1)
